Organism: Homo sapiens
Source: ChIP-Atlas target genes
Method: ChIP-seq peaks within 5 kb of the transcription start site, averaged over public experiments; at most 1,000 genes are listed

Genes ranked by mean peak score (64):
MTRNR2L1 FRG2C DUX4 FRG2 WDR74 TMEM107 CDON GTPBP6 POLDIP3 SIRT4 COL23A1 SPAAR USP17L5 USP17L30 USP17L29 USP17L28 USP17L27 USP17L26 USP17L25 USP17L24 PTPN6 C12orf57 USP17L21 USP17L20 USP17L12
USP17L11 USP17L18 LOC102724652 CRYAA RABL6 USP17L22 SRSF7 CCDC80 FBXO11 MTRNR2L2 MSH3 DHFR CALM1 LINGO1 DNAJB4 YJU2 GSTA4 GPR137 PUM3 TRARG1 JUND MYL6 COX16 GOLGB1 H2BC21
H2AC21 H2AC20 CCDC200 ZBTB4 SLC35G6 POLR2A CYTH2 PPP5D1P CALM3 TLCD5 PXMP2 RPH3AL FOXK1 FOXK2

Factor: SOX15 (SRY-box transcription factor 15)
